Brain Ischemia
Homo sapiens, Enrichr library DisGeNET

Set type: genes associated with a disease
Resource: https://www.disgenet.org

Genes (263):
ACE, ADAMTS1, ADD3, AGER, AGTR1, AIF1, AIFM1, AKAP1, AKT1, ALB, ALOX15, ALOX5, ANGPT2, ANXA1, APAF1, APEX1, APOE, APP, AQP3, AQP4, AQP5, AQP8, ASIC1, ATM, BAD,
BAZ1B, BBC3, BCL2, BCL2L1, BDNF, BECN1, BMP6, BTG2, C3, C5, CALM2, CASP12, CASP3, CASP6, CASP9, CAST, CAT, CAV1, CBS, CCL11, CCL2, CCL20, CCL3, CCL4, CCR4,
CCR5, CD40, CD40LG, CDK5, CEBPB, CHMP2B, CHRM1, CIRBP, CITED2, CLIP2, CLU, CP, CREB1, CRH, CSF2RB, CSPG4, CTLA4, CTSB, CTSC, CTSL, CXCL10, CXCL12, CYCS, DBH, DDIT3,
DIABLO, DKK1, DMRT1, DPYSL2, DRD2, DUSP6, DYNLL1, EDN1, EGLN1, EGR1, EIF3E, ELN, ENDOG, EPAS1, EPO, EPOR, ERBB4, ESR2, F2, F2R, F5, FAS, FASLG, FBN2, FGA,
FGF1, GABPB1, GAL, GC, GFAP, GFRA1, GGA3, GJA1, GLUD1, GPNMB, GPX1, GRIK2, GTF2I, GTF2IRD1, HGF, HIF1A, HLA-DPB1, HMGB1, HMOX1, HSPA8, HSPA9, ICAM1, IGF1, IL10RB, IL12RB1,
IL17A, IL17RA, IL18, IL1A, IL1B, IL1RN, IL6, IL6ST, INTS6, IRAK1, IRAK4, JAK2, JUN, KCNK10, KCNK2, KDR, KMT2A, LGALS1, LGALS3, LIF, LIMK1, LONP1, MAP2, MAP2K1, MAP3K11,
MAPK1, MAPK14, MAPK3, MAPK8, MAPT, MDH2, MDK, MIR103A1, MIR210, MMP13, MMP14, MMP2, MMP9, MPO, MSI1, MT-CO1, MT-CO2, MT-CO3, MT-ND1, MT-ND4, MT-ND5, MT-ND6, MT-TF, MT-TH, MT-TL1,
MT-TQ, MT-TS1, MT-TS2, MT-TW, MTHFR, NAIP, NDUFA13, NES, NFKB1, NFKBIA, NOS1, NOS2, NOS3, NOTCH3, NPPB, NPTXR, NR3C1, NRF1, OPRM1, P4HB, PAK1, PARP1, PCNA, PGR-AS1, PHLPP1,
PLA2G4A, PLAT, PLAU, PPP1R15A, PRKACA, PRKACB, PRKCA, PRKCD, PRNP, PROZ, PRTN3, PTGIS, PTGS2, PTK2B, PTPN22, RB1, RELA, REST, RET, RFC2, S100B, SCN5A, SCNN1B, SCNN1G, SELE,
SERPINE1, SERPINF1, SLC11A2, SLC29A1, SLC33A1, SLC6A1, SLC8A1, SLC8A2, SLC8A3, SOD1, SOD2, SPP1, SRC, STAT3, STC1, TBL2, TEK, TF, TGFB1, TH, TICAM1, TJP1, TLR4, TNF, TNFRSF1A,
TNFRSF1B, TNFSF10, TP53, TRIM69, TRPM7, TSPAN33, TTR, TXN, UCP2, VEGFA, VIP, YWHAB, ZC3H12A
